Organism: Mus musculus
Source: CellMarker 2.0
Tissue: Bone marrow
Condition: normal

Marker genes (2):
- Itgam (integrin alpha M): review (PMID 31404149)
- Ly6g (lymphocyte antigen 6 family member G): review (PMID 31404149)

Cell type: Polymorphonuclear myeloid-derived suppressor cell, Bone marrow
Papers: Long Non-coding RNAs: Regulators of the Activity of Myeloid-Derived Suppressor Cells. Frontiers in immunology 2019 (PMID 31404149)
